# Leber congenital amaurosis 12

Organism: Rattus norvegicus
Source: Rat Genome Database disease ontology annotations
Evidence codes: ISO sequence orthology; ISS sequence or structural similarity

A Leber congenital amaurosis that has material basis in mutation in the RD3 gene on chromosome 1q32.

Genes annotated directly (1):
- Rd3 (RD3 regulator of GUCY2D): ISO from CTD; ISO from OMIM; ISO from ClinVar PMID:17186464; 1 more | treatment, ISO PMID:23740938

Identifier: DOID:0110080
Synonyms: LCA12; RD3-RELATED CONDITION; Rod-cone dysplasia 2
Parent terms: is a autosomal recessive disease; is a Leber congenital amaurosis
